Gene set: cristae formation
Species: Danio rerio
Database: FishEnrichr library Phenotype GeneRIF
Set type: genes linked to the term through PubMed papers that mention both

Genes (14):
192346 adgrg6 aldh1a2 aldh1a3 aqp4 bmp2b calb2b camk2g1 crb2a crb2b crb3a opa1 s100s trpv4
